# MEIS2 (Meis homeobox 2)

Organism: Homo sapiens
Source: ChEA3 tissue library, cervix
Content: genes co-expressed with the factor in samples of this tissue

Co-expressed genes (300):
CCDC80, ABCA9, HHIPL1, EYA2, PTPN21, MYLK, SNCAIP, SGCD, LRFN5, PDZRN3, C1QTNF7, EFEMP2, AR, CLIP3, ATP2B3, CYS1, ANKRD35, RASL12, SCN8A, RSPO1, PDE5A, NDN, HYDIN2, GNA14, FAP,
PNMA8B, HPSE2, NEFM, TRO, FRZB, MDGA1, GRIA3, DCHS1, RP11-578F21.10, LRIG1, TMEM132D, TSPAN11, ZNF135, TRHDE, AKAP19, KDR, ZEB1, SULF1, BOC, AMOT, LRRN1, ISLR, LTBP2, FMOD, MEGF10,
MAPK10, ZNF454, XG, LOXL1, GPRASP1, FYCO1, NREP, PAMR1, NR2F2, RUNX1T1, GTF2IRD2B, OLFML3, CDH11, HSPB6, METTL24, EPHB6, ZCCHC24, SALL1, HEPH, COL14A1, PTPRD, APPL2, LCNL1, SELENOP, PCDHB5,
TMEM200C, EMILIN1, ADAM33, KLF17P2, BEND6, CALHM2, TRIM2, ADGRL4, ASPN, KCNS3, PDGFRB, RNF144A, RARB, PCDHGA3, SEMA5A, ESR1, ACSS3, ABCA6, CPXM1, MAP1A, CNTN4, DCAF12L2, BACE1, NLGN1, TMEM252,
PRR16, SPON2, MXRA8, DPP4, PPFIA2, TMEM204, MYO1D, BRINP1, NPR2, TNS3, MDK, PCDHGA4, LARGE1, TRPA1, WT1, LUM, AEBP1, PCDHGA12, ZNF704, KCNK2, CTSO, STON1, MAP6, KCNMA1, FAIM2,
PLPP4, PTGDR, PGM5, C1QTNF5, KCND2, C14orf132, CTSK, XPNPEP2, SNAP91, FIBIN, CDO1, LOXL4, CNTN6, HOXD12, TUBA1A, PTN, MMP2, CCDC178, HOXD13, ALDH1A2, ANGPTL2, PCDHGB7, CATSPERT, CLIP2, SGIP1,
GSN, ZDHHC2, CALHM5, RP11-703I16.3, MAGEL2, C1S, DOK5, MFAP4, CEMIP, DCN, CTHRC1, SERPINF1, LOC100421166, DIXDC1, COL6A6, COL6A3, FAM162B, PCDHA6, TEK, COL21A1, ARHGAP28, SPHKAP, SH3PXD2B, FGF7, TMEM35A,
THBS2, CNRIP1, TMEM215, PTPRG, VAT1L, CYBRD1, ADCY8, PKD2, SRPX2, SLC46A2, ZNF502, THY1, MGP, LRRC17, SNX9, LRCH2, PBXIP1, SERPING1, TCEAL7, COL24A1, PRRX1, ZNF521, COL6A2, MFGE8, RXFP1,
KANK2, WNT2, RMDN2, ASTN1, NIPAL2, COL1A2, MMP16, MFAP5, COL6A1, ANK2, NAALADL1, POMC, GPC6, SHC3, IL33, DRAM1, GYPC, NDRG4, HSPB2-C11orf52, CD248, PCDHGB4, ASAP3, MITF, STMN2, TMEM200A,
CCL11, PALLD, PCDHGB2, ST8SIA2, PDGFD, ZMAT4, CNTNAP3P1, TSPAN9, ADAMTS7, CSDC2, KIAA1755, MICAL1, TMOD1, SLC5A9, VIM, PEG3, BTNL2, PBX1, PCDH18, CALD1, NAP1L3, NUMA1, RND3, TMEM98, TBCK,
TGFB2, MOXD1, CADPS2, TBC1D3E, GNG8, ZFTA, BGN, MEIS1, GPNMB, CYP7B1, SFRP1, DLC1, MAN1A1, TIMP2, RP11-798K23.5, CORO2B, C1R, DIP2C, DPY19L2P1, SAMD14, CDH13, TENM4, F2R, SCN2A, RIPOR3,
EDA2R, UBE2D3P3, CACNA1H, ADGRA2, RCAN2, MTCL3, NBPF10, RBMXP4, RP13-565O16.2, SAP30L, HSPB2, CASP12, PDGFRA, RSPO2, JAZF1, HOXA13, RP11-566K19.5, PCDHB3, NBPF14, RHOBTB3, DOCK1, SFRP4, NYNRIN, CTSF, PRLR
